Organism: Homo sapiens
Source: Enrichr library ARCHS4 TFs Coexp
Set type: genes whose expression correlates most with the named gene across public RNA-seq samples
Resource: http://amp.pharm.mssm.edu/archs4

Genes (299):
ABHD6, ABTB1, AC007969.5, AC018755.18, AC022153.1, AC118758.1, ACSL1, ADAM8, ADCY7, ADGRE3, ADGRE5, ADGRG3, AGO4, AKAP13, AKNA, ALOX5, ANKRD44, ANXA2R, AOAH, APBB1IP, APOBR, APOL6, AQP9, ARAP1, ARAP2,
ARHGAP25, ARHGAP26, ARHGAP27, ARHGAP30, ARHGAP4, ARHGAP45, ARHGEF1, ARRB2, ATG16L2, ATG2A, ATM, B2M, BCL6, BLTP1, BTG1, BTN3A1, BTN3A3, CARD8, CASP1, CASP4, CASP8, CCDC88B, CCR3, CD247, CD28,
CD300LB, CD3E, CD5, CD53, CD6, CD7, CDC42SE1, CEACAM3, CFLAR, CFP, CHST15, CLEC7A, CLIC3, CORO1A, CORO7, CPPED1, CSF2RB, CTB-133G6.1, CTD-2207O23.3, CTSS, CX3CR1, CXCR1, CXCR2, CYLD, CYTH1,
CYTH4, CYTIP, DDX60L, DEF6, DENND1C, DENND2D, DENND3, DOCK10, DOCK2, DOCK8, DPEP2, DPYD, EFHD2, ELL, ERN1, ETS1, EVI2A, EVI2B, EVL, FCGR3A, FCGR3B, FFAR2, FGD3, FGL2, FGR,
FMNL1, FPR1, FPR2, FRAT1, FYB1, GBP2, GIMAP1, GIMAP1-GIMAP5, GIMAP2, GIMAP4, GIMAP5, GIMAP6, GIMAP8, GLT1D1, GMCL1, GMIP, GPRIN3, GPSM3, GRK2, GVINP1, HCK, HCLS1, HIVEP2, HLA-A, HLA-B,
HLA-C, HLA-E, ICAM3, IGF2R, IKBKGP1, IL10RA, IL16, IL17RA, IL6R, IL7R, INPP5D, IRF1, IRF9, ITGAL, ITGAM, ITGAX, ITGB2, ITK, ITM2B, JAK1, JAML, KDM7A, KLF13, KLF2, KLF6,
KLRB1, LCP1, LCP2, LILRA1, LILRB3, LIMD2, LITAF, LRRC25, LRRK2, LSP1, LST1, LYN, LYST, MAP3K1, MAP3K3, MARF1, MCL1, MEFV, MEGF9, MLKL, MMP25, MNDA, MOB3A, MPEG1, MX2,
MXD1, MYO1F, NBEAL2, NCF1, NCF1B, NCF1C, NCF2, NDEL1, NFAM1, NIBAN1, NLRC3, NLRC4, NLRC5, NLRP1, NLRP12, NOD2, OGFRL1, OR52K3P, P2RY13, PARP12, PARP8, PBXIP1, PCF11, PCNX1, PIK3CD,
PIK3IP1, PIK3R5, PLCB2, PLXNC1, PPM1M, PPP1R18, PREX1, PRKCH, PSD4, PSTPIP1, PTAFR, PTK2B, PTPRC, PTPRJ, RAC2, RAPGEF1, RASA3, RASGRP2, RASGRP4, RASSF2, RASSF3, RASSF5, RBL2, RESF1, RGS14,
RIPOR2, RNF149, RNF166, RNPEPL1, RORA, RP11-1094M14.8, RP11-686D22.10, RP4-758J24.4, RPS6KA1, RUNX3, SASH3, SELPLG, SEMA4D, SETX, SH3BP2, SH3KBP1, SIGLEC5, SIGLEC9, SIRPB1, SIRPB2, SLA, SLC12A6, SMAP2, SMCHD1, SORL1,
SP100, SPOCK2, SSH2, STARD5, STAT6, STK10, STK17B, STK38, STK4, STX11, SUN2, TAGAP, TAP1, TBC1D10C, THEMIS2, TLR1, TLR2, TLR4, TLR6, TLR8, TMC8, TMEM154, TMEM71, TNFAIP3, TNFRSF10C,
TNFRSF14, TNFRSF1B, TRAF3IP3, TRANK1, TRBV3-1, TREM1, TSC22D3, TXNIP, USP15, USP34, VASP, VDAC1P4, VNN2, VSIR, WAS, WIPF1, XPO6, YAF2, ZAP70, ZDHHC18, ZFP36, ZNF267, ZNF394, ZNF831

Gene set: ARNTL human tf ARCHS4 coexpression
